PMC9538974-JCB 202111137 TableS3.xlsx-AD16 EX527 Up Genes GO BP-Unnamed 119
Homo sapiens, Enrichr library Rummagene signatures

Study: PMC9538974
Set type: gene sets mined from supplementary tables of open-access papers
Resource: https://rummagene.com/

Labelled up (19):
SLC4A2, SLC11A2, SH3PXD2B, TCIRG1, MAVS, TRAF5, PKN1, SHANK1, ARHGAP35, NPC2, MAP3K5, TAOK3, SMARCA4, MTCL1, GSDME, BCR, PPFIA2, PLA2G4C, IFT172
